Relations of Homo sapiens SLC39A1 in curated interaction databases, through Pathway Commons

SLC39A1 interacts with ACE2 (BioGRID) [PMID 36057605]; ADGRG5 (IntAct/BioGRID) [PMID 28514442]; C3AR1 (IntAct/BioGRID) [PMID 28514442, 33961781]; C5AR1 (BioGRID) [PMID 33961781]; CERS2 (BioGRID) [PMID 21988832]; CLEC2D (IntAct/BioGRID) [PMID 28514442]; COMT (IntAct/BioGRID) [PMID 32296183]; CTLA4 (BioGRID) [PMID 33961781]; CXCL16 (BioGRID) [PMID 32296183]; CXCL9 (IntAct/BioGRID) [PMID 32296183]; CYB561 (IntAct/BioGRID) [PMID 32296183]; FCGRT (IntAct/BioGRID) [PMID 28514442]; FPR2 (IntAct/BioGRID) [PMID 28514442]; FZD10 (IntAct/BioGRID) [PMID 28514442]; HNF4A (BIND) [PMID 14988562]; HNRNPH1 (BioGRID) [PMID 26760575]; HTR2C (IntAct/BioGRID) [PMID 28298427, 28514442]; HTR4 (IntAct/BioGRID) [PMID 28298427]; KCNAB1 (HPRD) [PMID 10477520]; KCNAB2 (HPRD) [PMID 10477520]; LPAR1 (BioGRID) [PMID 26186194]; LSG1 (BioGRID) [PMID 26186194]; MOV10 (BioGRID) [PMID 22658674]; NME2P1 (IntAct/BioGRID) [PMID 28514442, 33961781]; NOTCH3 (BioGRID) [PMID 25356737].
SLC39A1 interacts with NPC1 (BioGRID) [PMID 33144569]; NXF1 (BioGRID) [PMID 22658674]; OPTN (IntAct) [PMID 32814053]; P2RY12 (IntAct/BioGRID) [PMID 26186194, 28514442]; PLEKHM2 (IntAct/HPRD) [PMID 16169070]; PRKCZ (HPRD) [PMID 10477520]; PTGER3 (IntAct/BioGRID) [PMID 26186194, 28514442, 33961781]; RIGI (BioGRID) [PMID 32513696]; SCARA3 (IntAct/BioGRID) [PMID 26186194, 28514442]; SHB (HPRD) [PMID 10477520]; SLC39A2 (HPRD) [PMID 10477520]; SLC7A1 (IntAct/BioGRID) [PMID 28514442]; SORBS3 (BioGRID) [PMID 33961781]; SPPL2B (IntAct/BioGRID) [PMID 28514442]; SUPT6H (BioGRID) [PMID 26186194]; SYAP1 (IntAct/BioGRID) [PMID 28514442]; TGOLN2 (BioGRID) [PMID 35696571]; TMEM60 (IntAct) [PMID 32296183]; TNFRSF1A (IntAct/BioGRID) [PMID 28514442, 33961781]; TRARG1 (BioGRID) [PMID 32296183]; VIPR2 (IntAct/BioGRID) [PMID 28514442, 33961781]; YIPF6 (IntAct/BioGRID) [PMID 32296183].